Vaccinia virus CD47-like putative membrane protein (gene: A38L)
Homo sapiens, Enrichr library Virus-Host PPI P-HIPSTer 2020

Set type: human proteins that interact, or are predicted to interact, with a virus or viral protein
Resource: http://phipster.org/

Genes (55):
- ADRB2 (adrenoceptor beta 2)
- ARHGEF4 (Rho guanine nucleotide exchange factor 4)
- ARRB2 (arrestin beta 2)
- ATM (ATM serine/threonine kinase)
- B2M (beta-2-microglobulin)
- BAG3 (BAG cochaperone 3)
- BRCA1 (BRCA1 DNA repair associated)
- CD2 (CD2 molecule)
- CD4 (CD4 molecule)
- CD47 (CD47 molecule)
- CD8A (CD8 subunit alpha)
- CSNK2A1 (casein kinase 2 alpha 1)
- DIAPH1 (diaphanous related formin 1)
- EGFR (epidermal growth factor receptor)
- ENAH (ENAH actin regulator)
- ESR1 (estrogen receptor 1)
- EVL (Enah/Vasp-like)
- EZR (ezrin)
- FASLG (Fas ligand)
- FLNA (filamin A)
- FMNL1 (formin like 1)
- FN1 (fibronectin 1)
- GRB2 (growth factor receptor bound protein 2)
- HMCN2 (hemicentin 2)
- HSPA5 (heat shock protein family A (Hsp70) member 5)
- IL1RAPL1 (interleukin 1 receptor accessory protein like 1)
- ITGA4 (integrin subunit alpha 4)
- ITGB1 (integrin subunit beta 1)
- KIR3DS1 (killer cell immunoglobulin like receptor, three Ig domains and short cytoplasmic tail 1)
- LILRB1 (leukocyte immunoglobulin like receptor B1)
- LILRB2 (leukocyte immunoglobulin like receptor B2)
- MEX3C (mex-3 RNA binding family member C)
- PDE4D (phosphodiesterase 4D)
- PFAS (phosphoribosylformylglycinamidine synthase)
- PSMD4 (proteasome 26S subunit ubiquitin receptor, non-ATPase 4)
- PTPRB (protein tyrosine phosphatase receptor type B)
- RAD23B (RAD23 nucleotide excision repair protein B)
- SFN (stratifin)
- SIRT1 (sirtuin 1)
- SMAD3 (SMAD family member 3)
- SRC (SRC proto-oncogene, non-receptor tyrosine kinase)
- SRPK2 (SRSF protein kinase 2)
- STAT1 (signal transducer and activator of transcription 1)
- STAT3 (signal transducer and activator of transcription 3)
- TTN (titin)
- UBC (ubiquitin C)
- UBD (ubiquitin like modifier D)
- VARS1 (valyl-tRNA synthetase 1)
- VCAM1 (vascular cell adhesion molecule 1)
- YWHAB (tyrosine 3-monooxygenase/tryptophan 5-monooxygenase activation protein beta)
- YWHAE (tyrosine 3-monooxygenase/tryptophan 5-monooxygenase activation protein epsilon)
- YWHAG (tyrosine 3-monooxygenase/tryptophan 5-monooxygenase activation protein gamma)
- YWHAH (tyrosine 3-monooxygenase/tryptophan 5-monooxygenase activation protein eta)
- YWHAQ (tyrosine 3-monooxygenase/tryptophan 5-monooxygenase activation protein theta)
- YWHAZ (tyrosine 3-monooxygenase/tryptophan 5-monooxygenase activation protein zeta)
